Organism: Homo sapiens
Source: Harmonizome dataset CCLE Cell Line Gene CNV Profiles (part 2 of 2)
Set type: cell line
Association: gene-cell line associations by copy number variation of gene across cell lines
Measurement: copy number variation by microarray

Low copy number, continued:
LPCAT3, C1S, PEX5, ACSM4, DPPA3, APOBEC1, GDF3, CLEC4C, CD163L1, CDS1, MIR4708, MAX, FUT8-AS1, ELK2AP, CXCL1, PF4, CXCL3, CXCL5, CXCL6, PPBP, PPBPP2, CXCL8, ESR2, OTX2, CABS1,
OPRPN, NSD1, ANKRD11, SERTAD4BP, ZNF250, LRRC23, ZFYVE26, DCK, FOXJ2, C3AR1, CLEC4A, POU5F1P3, NECAP1, HSP90AB3P, RAD52, ALB, PAQR3, GCH1, BMP2K, PKD2, USP46, ZFTRAF1, LOC728040, VPS11, HMBS,
H2AX, C2CD2L, DPAGT1, GOLT1B, GPRIN3, TIGD2, HYOU1, SLC37A4, MIR3656, TRAPPC4, RPS25, CENATAC, UTP3, JCHAIN, ENAM, DDX6, ARCN1, CSN2, CSN1S1, HTN1, HTN3, CSN1S2BP, STATH, SULT1B1, GRSF1,
PRR27, SPX, RASL11B, ERVMER34-1, LINC01618, FGF5, HERC3, PCAT4, CNTN5, ZFAND3, LNX1-AS2, RNU6-35P, LINC00989, PDGFRA, RECQL, BMP3, RASGEF1B, COX18, FIP1L1, PLEKHG3, KLHL8, MOB1B, LOC441025, COQ2, HPSE,
MIR4451, ENOPH1, HNRNPDL, TMEM150C, INTS13, LINC00575, ARHGAP39, SLC8A3, SOWAHB, NLRX1, ABCG4, NHERF4, ETFRF1, HINFP, PIMREG, AIPL1, MRPL1, LINC02909, CCNG2, LAG3, PTMS, ING4, IRAG2, ATG14, PIANP,
ACRBP, CD4, NOP2, LPAR5, CHD4, SCARNA11, MLF2, SAMD4A, CHIC2, PLEKHG6, TNFRSF1A, SCNN1A, GPR137C, FAM66C, KDM5A, TPI1, TTC36, FAM90A1, TMEM25, HSD17B13, FAM86FP, ALOX15, SPTB, PF4V1, CXCL2,
CCDC196, ARMH4, CLEC6A, WDFY3, HIF1A-AS2, MIR4449, SNORA26, DANCR, ALOX15P1, C17orf100, MIR4520-1, MIR4520-2, TECRL, SLC13A5, COMMD5, AFP, IBSP, DMP1, NUDT9, SLC2A3, CLEC4E, CLEC4D, ANXA3, LDHB, SNCA-AS1,
MMRN1, PALS1, BHLHE41, PPM1K, SSPN, ANTXR2, MPZL2, KCNJ8, SULT1E1, CD3E, CD3D, UBE4A, CD3G, ATP5MG, TREH, LOC100131626, PHLDB1, CXCR5, BCL9L, RASSF8-AS1, MIR4302, CSN1S2AP, RHOJ, FGFR1OP2, AICDA,
MFAP5, KIAA0753, TXNDC17, MED31, IAPP, LRTM2, CDH6, ADIPOR2, C2CD5, EPGN, PYROXD1, PRKG2, VMO1, PSMB6, PLD2, C17orf107, GLTPD2, MINK1, CHRNE, TM4SF5, ENO3, INCA1, CAMTA2, GP1BA, PFN1,
RNF167, SLC25A11, SPAG7, SLC52A1, KIF1C, PLAC8, HELQ, MRPS18C, GPAT3, ABRAXAS1, LINC00987, PZP2P, A2M-AS1, PZP, MIR575, CRACD, CEP135, DRC12, GALNT16, ODAPH, RCHY1, THAP6, CDKL2, CCNI, SEPTIN11,
CNOT6L, SYT14P1, ZNF384, UGT2B7, GNB3, GPR162, P3H3, CDCA3, USP5, CCDC77, PELI2, GSX2, ZNF594, USP6, ATG5, SLC6A13, IFT46, ZNF232, MIR5705, THAP9-AS1, THAP9, MIS12, DERL2, LOC728392, RPAIN,
LINC00612, C1QBP, RABEP1, MIR100, MIRLET7A2, GLRX2, RO60, RPUSD1, CLDN14, UBASH3B, C4orf36, LOC100506746, SLC10A6, THY1, C1QTNF5, RNF26, MFRP, USP2-AS1, USP2, MCAM, SNAPC1, SYT16, CMAS, MARCHF1, RTN1,
MEPE, SLC4A4, DSPP, SPARCL1, PHC1, M6PR, SIM1, AFM, ETNK1, MPZL3, ABCC9, SCN4B, FXYD6, BACE1-AS, BACE1, POPDC3, LIN28B-AS1, AMTN, CEP164, C12orf71, MED21, SCN2B, TM7SF3, RNF214, IL10RA,
ART3, STBD1, NUP54, CXCL9, CXCL11, CXCL10, SCARB2, RIMKLB, PPEF2, SDAD1, SYNE2, NAAA, MIR4450, SLCO1A2, USO1, LTBR, XAF1, BEND4, LOC100505912, AREG, BACC1, BCL6B, MIR497, RNASEK, MIR195,
SLC16A11, SLC16A13, ALOX12, LOC100506713, RNASEK-C17orf49, MIR497HG, CLEC10A, PLSCR3, ACADVL, MIR324, ELP5, PHF23, DVL2, CTDNEP1, GABARAP, CLDN7, SLC2A4, PITPNM3, ASGR2, ASGR1, LINC01094, ZMYND15, MED11, CXCL16, ARRB2,
NLGN2, TMEM256-PLSCR3, YBX2, TMEM256, PCSK7, TAGLN, LOC100652768, COPS4, SEC31A, SLIT2-IT1, TMEM229B, PPAT, AASDH, PAICS, ARL9, NOA1, POLR2B, SPINK2, MIR218-1, KDR, DNAI7, LOC550113, COPS7A, MTRES1, ITGA1,
FAM238B, FAM238A, G3BP2, POU3F2, PDSS1, STS, TNK1, GPS2, EIF5A, NEURL4, ACAP1, SIDT2, CBL, BLID, MIR125B1, ITPR2, ATOH1, DPH1, OVCA2, MIR212, MIR132, PRDM1, TMEM95, SNCA, CCNC,
PRDM13, RASSF6, HIC1, FXYD2, FXYD6-FXYD2, POPDC1-AS1, CLUH, CSN3, MANSC4, MRPS35, REP15, LIN28B, BMAL2, SLC25A35, ARHGEF15, RANGRF, RNF222, RPL26, RASSF8, LOC100128288, KRABD2, NLRP11, TLCD5, NPFFR2, HACE1,
ALOX12P2, TRIM29, OAF, OR1G1, TNFSF13, TNFSF12, TNFSF12-TNFSF13, OR1A2, EREG, SLC35G6, POLR2A, LINC00477, MIR920, LNX1, FBXO39, RUFY3, OR1D2, OR1A1, OR3A1, OR3A2, LOC649133, CAPZA3, PLCZ1, BTC, DLG4,
POU2F3, DERA, EPHA5, PELP1, CHRNB1, SPEM2, SPEM1, TMEM102, FGF11, APOA4, KCNA1, KCNA5, ZBTB4, A2M, PACRGL, TIGAR, REST, MREG, HOPX, SNORD91B, SNORD91A, TSR1, SRR, EXOC1, MNT,
ANKRD17, CXCL13, VAMP2, MIR4767, TMEM107, BORCS6, MIR4521, SERPINF2, CNTROB, TBCEL, LINC00937, SLCO1B7, QRSL1, CRYBG1, TRAPPC1, OTX2-AS1, KCNAB3, SPDYE4, CCDC42, SCARNA21, CHD3, LOC284023, TMPRSS11F, PARP11, DPYD,
NUP88, MFSD6L, TMEM88, KDM6B, NAA38, CYB5D1, RPL29P2, FBXL4, RAD50, IL5, MIR22HG, TLCD2, WDR81, MIR22, CLEC2D, KMT2A, SMR3A, RERGL, MIR3974, PTHLH, FRMD6, NDEL1, A2ML1, NDUFAF4, CDPF1,
TRMU, PKDREJ, GTSE1, TTC38, GTSE1-DT, PPARA, COQ3, PNISR, KLRG1, MCHR2-AS1, MCHR2, KCTD11, TSTD3P, JAML, PAFAH1B1, MIR1253, METTL16, UGT2A2, DAAM1, STK38L, WSCD1, CD9, OR1E2, FAM13A, PLEKHA5,
OR1E1, OR3A3, ASPA, SPATA22, SCIMP, EFNB3, TEKT1, APOA5, LINC00207, LINC00229, ZPR1, SPMAP2L, MIR100HG, OR1D4, PRMT8, STRAP, TRPV3, MIR2113, SC5D, PARM1, ADGRA3, RPA1, APBB1IP, CLEC1A, CLEC7A,
CLEC9A, CLEC2A, CLEC2B, CLEC12B, CLEC12A, KLRF2, KLRF1, SKP1P2, EPS8, SIK3-IT1, APOC3, LOC100506393, FGF23, FERRY3, RAD51AP1, KCNA6, GALNT8, NDUFA9, DYRK4, FGF6, CD69, SLC35F4, SMCO3, H2AJ, H4C16,
WBP11, BHLHA9, MYH10, ERP27, ITGB1, TRARG1, LOC644145, PER1, HES7, ALOX12B, MIR4314, AURKB, GUCY2D, ALOXE3, RTN4IP1, PFAS, FAM47E-STBD1, LIN54, PIK3R5, BEND3, NLRP1, UPK3A, NUP50-DT, KIAA0930, MIR1249,
PIK3R6, PGAP1, ZFP3, SMR3B, KLRC4, IRF1, KLRC3, SCARF1, PRPF8, RILP, MYO1C, MIR4493, PAFAH1B2, KLHL42, BSX, LOC341056, HSPA8, CRTAM, CLMP, PITPNA-AS1, GYS2, INPP5K, LOC374443, MMS22L, MIR4762,
WNT7B, PRR34-AS1, PRR34, LINC00899, LOC730668, MIRLET7A3, MIRLET7B, MIR4763, P2RX5, P2RX5-TAX1BP3, EMC6, TAX1BP3, MANEA, GAD2, MAGOHB, TAS2R50, PRH1, TAS2R13, PRR4, KLRA1P, TAS2R10, TAS2R8, TAS2R9, TAS2R7, PRH2,
TAS2R14, STYK1, USP45, HASPIN, SHPK, UGT2A1, MYBBP1A, GGT6, SPNS2, ATP2A3, TECTA, KLRD1, RTN4RL1, GABARAPL1, KLRK1, KLRC4-KLRK1, P2RX1, WNT5B, CAMKK1, SHROOM3, MYO3A, PLEKHH1, WRAP53, MIR3619, LOC100130950,
SNORD10, SNORA67, SNORA48, EIF4A1, SENP3-EIF4A1, NECTIN1, SENP3, KRAS, BUD13, CACNA2D1, ZC3H14, OR3A4P, MIEF2, SMCR8, LLGL1, FLII, ALKBH5, CLEC1B, APOA1, RFPL4B, AKAP3, FAM229B, CCN6, TUBE1, CLECL1,
GBA3, ART4, C12orf60, ARHGDIB, KCNIP4-IT1, DDX12P, AMD1, GTF3C6, RPF2, MTHFD2L, DDO, SLC22A16, SLC60A2, EVPLL, TRAF3IP2-AS1, TRAF3IP2, SERPINF1, LINC00324, CTC1, YTHDF2, PLD6, GMEB1, COPS3, GPR6, ALOX15B,
CFAP52, FUT8, OR1D5, RIBC2, SMC1B, SEC63, PDE3A, SLC43A2, OR8D4, OR6X1, OR4D5, OR6T1, RABL2B, AFF1, JHY, CRK, OR10S1, PDSS2, VWA5A, TMEM225, KLRB1, LOC286359, OR8G2P, FHL5, UFL1,
GUCY2C, FAXC, OR6M1, TAS2R42, ZNF664-RFLNA, AEBP2, ACTN1, MPDU1, CD68, DCAF16, LINC00838, SMYD4, PIK3C2G, SHMT1, FZD8, MIR4683, TOP3A, LMO3, MGST1, TAS2R30, LAMA4, NTF3, KIT, PDE6H, MGP,
RERG, HNRNPD, HIF1A, PRKCA, IGFBP7, GSTM2P1, SLC16A10, SGSM2, REV3L, FLCN, CDC40, MED9, RASD1, CDK19, ABI1, ZBTB24, SMPD2, CD164, MICAL1, PPIL6, ERC2-IT1, FAM47E, LOC574538, GJD4, OR10G4,
OR10G9, CARINH, HSPH1, GLP2R, NR2E1, KLRC1, OSTM1, ZNF202, OR8B2, OR8B3, OR8B8, OR8D2, RNU6-78P, OR8G5, OR8G1, OR8B4, OR8D1, OR10G7, OR10G8, FYRD1, PANX3, SIAE, OR8B12, GPR63, OR8A1,
MRM3, N4BP2L1, PLBD1, TMPRSS13, ATF7IP, TAS2R20, YBX3, ZAR1L, SESN1, CEP57L1, TAS2R31, SHISA2, LINC00900, SLC2A14, PRB3, YWHAE, ZEB1-AS1, CTNS, POPDC1, PRB4, HEPN1, HEPACAM, STARD13-AS, GPR12, NCBP3,
SMG6, SPA17, MIRLET7BHG, ESAM, NRGN, VSIG2, NCAPG, CCDC7, CRACR2A, UGT2B28, SCFD2, MICOS10P1, N4BP2L2-IT2, CREM, KRT17P5, GFUS, POLR1D, PTCHD3P1, LYZL1, KCNIP1, LINC00837, MPRIP, ZNF287, ZNF624, CCNA1,
SERTM1, MEDAG, MIR1288, LOC100422737, RFXAP, UBB, CENPV, EXOSC8, MTPAP, ATPAF2, ALG5, SLCO1B1, CUL2, CCDC162P, ROBO4, MIR33B, FAM184B, NUP50, SREBF1, SMCR5, DHX33, SHISA6, PIGL, MAB21L1, SNX3,
BCL2L11, MTIF3, TOM1L2, RASL11A, GTF3A, SNORD102, SNORA27, RPL21, ARHGAP12, CERK, SNORD65, TRPV2, SNORD49B, SNORD49A, RNF6, RFC3, DBIL5P, GEMIN4, TLCD3A, SNHG29, KIF5B, FUT9, LINC00222, GLOD4, ACOXL,
MASTL, ACBD5, LRRC37A6P, DRG2, ARMC2, LINC01252, LINC00423, ASCC3, TSPAN9, CCDC15, PTPRO, WAC-AS1, EPHA7, SOX15, OLR1, TPTE2P6, MSANTD2, SIK3, LIAT1, LINC00898, LINC01559, VWF, MYO15A, N4BP2L2, GSX1,
BAMBI, MIR4731, LOC100506314, CPAP, MAP3K8, LYZL2, DRC3, MTMR6, ANO2, NUP58, CCDC169, RNF17, JCAD, PABPC3, ROBO3, DNAH2, GRAMD4, TAS2R46, RAB18, SIRAL2, PPFIBP1, USPL1, FAM106C, TEX26-AS1, AMER2,
TMPRSS4, LINC00398, USP12, MEIS3P1, MGC12916, ATXN10, CDRT15, CDK8, LRRC75A, RFLNB, FYN, TMEM218, ODAD2, YME1L1, HMGB1, TMEM52B, KL, CYB5D2, SMTNL2, NRP1, METTL24, E2F3, TEAD4, WAC, URAD,
CDX2, ACR, C1QTNF9, PDX1, ZSWIM7, FIG4, ADORA2B, AK9, MANSC1, LOH12CR2, EML5, CDRT7, ARHGEF12, MIR614, GPRC5D, B4GALNT3, SRP72, POSTN, IGFBP7-AS1, SOHLH2, FEZ1, SPART-AS1, NT5M, SPART, CSNK1A1L,
SUPT20H, NCOR1, GID4, RXFP2, ANKFY1, DHRS7C, CCNY, PCOTH, C1QTNF9B, ARHGAP8, TSG1, LINC00547, GRAMD1B, SLC46A3, TBC1D26, CDRT15P2, POMP, EPC1, RCVRN, PITPNA, EMP1, SPATA13-AS1, UBE2G1, MKX, MICU2,
NINJ2, PTCHD3, MAGOH2P, SCO1, ADPRM, MYH3, CCDC144A, FBLN1, UFM1, MAPK8IP2, PAN3-AS1, NHLRC3, MIR4305, CDRT4, LINC00332, LINC00548, FOXO3, ZDHHC20, SKA3, MRPL57, SAP18, TTC19, MTUS2-AS1, ENDOD1, HYLS1,
PUS3, PATE4, STT3A, ACRV1, PATE1, PATE2, CHEK1, PATE3, TIMM22, FAM27E5, LINC00366, LMNTD1, LINC00426, LINC00297, LINC00544, ZEB1, UBL3, CEP126, DDX47, ANGPTL5, RPL13AP20, LINC00327, CCDC169-SOHLH2, MIR320D1, PMP22,
KBTBD7, KBTBD6, LOC90834, CFAP300, MIR604, MIR2276, PIM3, MIR938, IL17REL, CDRT15P1, AFG1L, MIR3167, KIRREL3-AS3, CELSR1, COX10, WASF3, TMEM123, STX8, ANKRD26, ALG12, KDM6A, MIR3201, PROSER1, RNU6-76P, STOML3,
FLJ36000, ZBED4, TMEM220, BASP1P1, MYH1, ZZEF1, LOC100132078, C11orf87, MMP8, MMP1, MMP10, MMP20, MMP27, CACNA2D4, MMP3, WTAPP1, SCO2, DUSP16, SYCE3, KLHDC7B, SAT2, ADAMTS3, SLC35F2, ARSA, DOC2B,
ATP12A, ESRRG, TEKT3, IL17D, EEF1AKMT1, MIPEP, TVP23C, RPUSD4, RPL23AP82, DDX25, FAM234B, SIRAL1, SRPRA, FOXRED1, AADAT, EI24, PDS5B, TUBGCP6, PTPN13, MIR621, MRPS31, PIRT, TMEM238L, MIR613, CDKN1B,
OR7E37P, NAA16, SUGT1P3, MTRF1, MIR3920, WASF1, LMF2, MIOX, NCAPH2, WBP4, MIR4491, ADM2, BRD1, LRP6, SMAD9, ARHGAP42, TPTE2, MOV10L1, COX10-DT, USP43, PHF21B, BIRC2, MIR4535, BIRC3, SLIT2,
ACAT1, POGLUT3, LOC284009, TAS2R19, GSEC, MIR3183, HS3ST3B1, KLHL32, MYH4, ELAC2, FDX1, RDX, TRPV1, GJB6, ARHGAP20, GPR19, CREBL2, GJB2, MMP12, HDAC10, MAPK12, KCNJ18, LINC00421, FXR2, KCNJ12,
SHBG, ATP5F1EP2, COLCA1, CHKB-DT, POU2AF2, CCDC144NL, LAYN, MIR34C, MIR34B, HOATZ, SHANK3, POU2AF3, LOC284933, XPO4, HSP90AA6P, SCD5, GSG1, TIRAP, SACS, ST3GAL4, CDON, PANX2, APOLD1, MIR5006, FRAS1,
ADAMTS15, POU2AF1, TBC1D28, ELF1, ZMYM5, KCTD4, TNFRSF13B, NUFIP1, KIRREL3-AS2, COG6, SMIM2-IT1, RNU6-67P, ZBTB44, CUL5, ST14, ATM, DCPS, ADGRL3, NPAT, MMP13, DCUN1D5, BRCA2, PAN3, VWA8-AS1, DDX10,
AKAP11, ZC3H12C, MMP7, NTN1, LINC00330, TSC22D1-AS1, NFRKB, APLP2, TMEM45B, TYMP, PRDM10-DT, SLC37A2, MAPK11, SORL1, GTF2F2, ATP1B2, CDRT15L2, PRDM10, TEX12, IL18, PIH1D2, NKAPD1, LOC100506122, LCORL, DHRS7B,
GJA3, FBXW10B, CCDC144CP, KATNAL1, MFAP3L, CRYAB, FDXACB1, FAM216B, DLAT, C11orf52, DIXDC1, HSPB2-C11orf52, HSPB2, MIR4499, RMDN2, SLC25A15, SLC47A1, FRG2, FOXO1, SENCR, KCNJ1, NCOR1P1, MLC1, BTG4, GPALPP1,
NRAD1, LINC00424, SNORA31, TPT1, SLC25A30, COG3, PREP, C11orf65, LOC100134868, B9D1, RNF112, MIR1180, MFAP4, MAPK7, FOXO3B, RAI1, ZNF286B, MYH2, ALG9, TNFSF11, PPP2R1B, KCNH5, SLC6A12, TPT1-AS1, EPN2-IT1,
PLXNB2, SMCO2, ZMYM2, CFAP299, PABPC4L, SGCG, EPN2-AS1, SERP2, TSC22D1, CHKB, MIR663A, MIR663AHG, BCO2, PLET1, SDHD, TIMM8B, FLI1, PTS, CFAP68, LINC00571, DSCAML1, YAP1, BCL2L14, LINC00670, HTR7P1,
RGCC, CST7, KCNJ5-AS1, SMIM35, ALDH3A2, HMGB2, SAP30, SCRG1, LINC00457, LACC1, ACSS1, SNX19, SACK1G, ERC1, RAB39A, DNAJC15, GGTLC1, MSANTD4, TRIM16L, EXPH5, PRB1, SPATA19, FAM182B, CST13P, CST8,
SIK2, PLCL1, MPHOSPH8, AKAP10, DENND6B, ARHGAP32, B3GLCT, SLC47A2, FBXW10, TVP23B, NATD1, KRT16P3, LINC02693, CCDC122, SOBP, ADAMTS8, CCDC158, CST2, AASDHPPT, MYOCD, NXT1, CSTL1, LOC643923, ALKBH8, NANP,
KCNJ5, FLT3, DCLK1, ZNF337, CASP12, CASP4, NINL, CST4, CST9, CST3, SIAH3, VSX1, LOC284798, APMAP, ENTPD6, SPNS3, FLJ33581, THYN1, ACAD8, MYH8, JAM3, VPS26B, RNU6-52P, CBY2, LOC401134,
BCAT1, VWA8, ANKK1, SLN, NCAM1-AS1, TMPRSS5, FGF9, ITGAE, TRPC4, BARX2, CARD16, TMEM11, LATS2, PRPSAP2, NKX2-2, CRYL1, IFT88, SELENOO, TRABD, GUSBP15, TVP23C-CDRT4, DDI1, KBTBD3, CST1, GINS1,
EPN2, LOC339166, NAPB, GZF1, CD93, LINC00656, MIR4301, TPTE2P5, ELMOD1, SUCLA2, RAP1GAP2, OTOAP1, CST11, CRELD2, CARD17P, GRIN2B, FAM182A, CARD18, NUDT15, MED4-AS1, MED4, PRR5, LINC00563, ZC3H13, CPB2,
CPB2-AS1, RUBCNL, PSPC1, GLB1L3, NCAPD3, CLDN25, VPS53, ERICH6B, SCML4, IGSF9B, MIR4697, FLT1, PAX1, ABCG2, TTC12, RAD51B, ULK2, NKX2-4, XRN2, CASP1, LINC00598, CADM1, TEX26, NXPE2, ABHD12,
HEBP1, THBD, SSTR4, PUDP, LINC00442, PYGB, CST5, B3GAT1, CHGB, HTR3A, ZW10, USP28, LOC643406, PCDH17, FRY, ITM2B, PROKR2, PCNA, PCNA-AS1, TMEM230, HPSE2, SEL1L2, NDUFAF5, ESF1, SBF1,
ANKRD26P3, CASP5, GPHN, MIR3192, POLR3F, RBBP9, SEC23B, SMIM26, MIR4693, LOC284788, LINC00261, CST9L, GALNT7, LOC643733, BTBD3, LCP1, TRMT6, HS3ST3A1, HTR3B, GPCPD1, REXO2, SPATA13, GRIA4, KIZ, PCDHA2,
PCDHA3, PCDHA1, PCDHA6, PCDHA7, PCDHA4, PCDHA5, PCDHA8, LINC01432, LNX2, SNAP25, ANKEF1, TP53AIP1, ISM1-AS1, LAMP5, GLB1L2, LINC01433, LHFPL6, DZANK1, LINC00851, KAT14, ADRA1D, ZNF133, PET117, SCP2D1, LOC100270804,
LINC00652, NNMT, SLC5A10, GTF2H2B, SMA4, SERF1A, SERF1B, HAO1, TMX4, BMP2, SLC23A2, PRNT, PRNP, PRND, NXPE4, UGT2B15, LOC100128239, CRLS1, LRRN4, MCM8, RNU6-66P, SHLD1, HNRNPA1L2, ZNF286A, SUGT1,
LINC00658, MAP2K3, NAA20, JAG1, PPP6R2, MKKS, GRIK4, OTOR, SNRPB2, LOC339593, SPECC1, ISM1, B3GAT1-DT, ADAM6, MGME1, OVOL2, SCP2D1-AS1, C11orf71, FOXA2, CYSLTR2, SMN2, SMN1, TGM6, ZNF343, SNORD119,
SNRPB, ESD, MIR1292, NOP56, SNORD86, SNORD57, SNORA51, SNORD110, SNORD56, CPXM1, C20orf141, PCED1A, TMEM239, DDRGK1, SLC4A11, FASTKD5, UBOX5-AS1, UBOX5, AVP, OXT, MRPS26, GNRH2, LINC01387, ZBTB16, TRPC6,
MIR759, NXPE1, RBM7, CNMD, PCDH8, INSM1, CRNKL1, ALDH3A1, TASP1, RIN2, CDS2, TBC1D22A, TUBA3C, MIR103B2, MIR103A2, PANK2, IRF8, NBEA

Set: U266B1
disease: plasmacytoma; myeloma (Cell Line Ontology, CLO_0009458)
